# GO0005811 lipid particle

Organism: Homo sapiens
Source: miEAA, miRWalk GO mature

microRNAs (82):
- hsa-miR-34c-5p
- hsa-miR-146a-5p
- hsa-miR-197-3p
- hsa-miR-205-5p
- hsa-miR-328-3p
- hsa-miR-369-5p
- hsa-miR-766-3p
- hsa-miR-34a-5p
- hsa-miR-192-5p
- hsa-miR-193b-3p
- hsa-miR-215-5p
- hsa-miR-106b-3p
- hsa-miR-324-3p
- hsa-miR-644a
- hsa-miR-877-3p
- hsa-miR-10a-5p
- hsa-miR-221-3p
- hsa-miR-296-3p
- hsa-miR-744-5p
- hsa-miR-132-3p
- hsa-miR-100-5p
- hsa-miR-7-5p
- hsa-miR-16-5p
- hsa-miR-346
- hsa-miR-340-5p
- hsa-miR-501-5p
- hsa-miR-30a-5p
- hsa-miR-199a-3p
- hsa-miR-93-3p
- hsa-miR-331-3p
- hsa-miR-15b-5p
- hsa-miR-378a-3p
- hsa-miR-29c-3p
- hsa-miR-25-3p
- hsa-miR-34b-5p
- hsa-miR-1296-5p
- hsa-miR-125b-5p
- hsa-miR-103a-3p
- hsa-miR-375-3p
- hsa-miR-29b-2-5p
- hsa-let-7b-5p
- hsa-miR-335-5p
- hsa-miR-19b-3p
- hsa-miR-29a-3p
- hsa-miR-122-5p
- hsa-miR-199a-5p
- hsa-miR-93-5p
- hsa-miR-148a-3p
- hsa-miR-26b-5p
- hsa-miR-342-5p
- hsa-miR-877-5p
- hsa-miR-423-3p
- hsa-miR-24-3p
- hsa-miR-140-3p
- hsa-miR-942-5p
- hsa-miR-484
- hsa-miR-149-5p
- hsa-miR-98-5p
- hsa-miR-1226-3p
- hsa-miR-222-3p
- hsa-miR-124-3p
- hsa-miR-423-5p
- hsa-miR-155-5p
- hsa-miR-30c-5p
- hsa-miR-1229-3p
- hsa-miR-30b-5p
- hsa-miR-17-3p
- hsa-miR-320a-3p
- hsa-miR-96-5p
- hsa-miR-138-5p
- hsa-miR-330-5p
- hsa-miR-769-3p
- hsa-miR-146b-5p
- hsa-miR-10b-5p
- hsa-miR-615-3p
- hsa-miR-186-5p
- hsa-miR-23b-3p
- hsa-miR-148b-3p
- hsa-miR-518b
- hsa-miR-92a-3p
- hsa-miR-17-5p
- hsa-miR-1-3p
